Phenotype: Cardiac arrest
Species: Homo sapiens
Database: Human Phenotype Ontology gene annotations
Description: An abrupt loss of heart function.
Identifier: HP:0001695
Synonyms: Heart stops beating
Parent terms: is a Arrhythmia
Child terms with annotated genes: Sudden cardiac death (101); Aborted sudden cardiac death (5)

Genes with this phenotype in their diseases (78):
- NRAP (nebulin related anchoring protein): dilated cardiomopathy 2N (OMIM:621595, 1/1)
- ACTC1 (actin alpha cardiac muscle 1): hypertrophic cardiomyopathy 11 (OMIM:612098, 2/9)
- SCN5A (sodium voltage-gated channel alpha subunit 5): Brugada syndrome 1 (OMIM:601144, 11/49); Brugada syndrome (ORPHA:130, frequent)
- KCNJ8 (potassium inwardly rectifying channel subfamily J member 8): Brugada syndrome (ORPHA:130, frequent)
- CACNA1C (calcium voltage-gated channel subunit alpha1 C): Brugada syndrome (ORPHA:130, frequent)
- CALM2 (calmodulin 2): long QT syndrome 15 (OMIM:616249, 3/6)
- PIGA (phosphatidylinositol glycan anchor biosynthesis class A): multiple congenital anomalies-hypotonia-seizures syndrome 2 (OMIM:300868, 1/1)
- AKAP9 (A-kinase anchoring protein 9): Brugada syndrome (ORPHA:130, frequent)
- SFTPC (surfactant protein C): Pediatric acute respiratory distress syndrome (ORPHA:685082, occasional)
- SLC25A20 (solute carrier family 25 member 20): carnitine-acylcarnitine translocase deficiency (OMIM:212138, 1/1)
- ACTN2 (actinin alpha 2): dilated cardiomyopathy 1AA (OMIM:612158, occasional)
- GPD1L (glycerol-3-phosphate dehydrogenase 1 like): Brugada syndrome (ORPHA:130, frequent)
- SCO2 (synthesis of cytochrome C oxidase 2): cardioencephalomyopathy, fatal infantile, due to cytochrome c oxidase deficiency 1 (OMIM:604377, 1/3)
- ABCC9 (ATP binding cassette subfamily C member 9): Brugada syndrome (ORPHA:130, frequent)
- SFTPB (surfactant protein B): Pediatric acute respiratory distress syndrome (ORPHA:685082, occasional)
- KCNH2 (potassium voltage-gated channel subfamily H member 2): short QT syndrome type 1 (OMIM:609620); long QT syndrome 2 (OMIM:613688, 1/4)
- TGFBR2 (transforming growth factor beta receptor 2): Loeys-Dietz syndrome (ORPHA:60030, occasional)
- DST (dystonin): lethal congenital contracture syndrome 12 (OMIM:621511, 1/1)
- KCNJ5 (potassium inwardly rectifying channel subfamily J member 5): long QT syndrome 13 (OMIM:613485)
- CACNA2D1 (calcium voltage-gated channel auxiliary subunit alpha2delta 1): Brugada syndrome (ORPHA:130, frequent)
- AGK (acylglycerol kinase): Sengers syndrome (OMIM:212350, 1/2)
- MRPL12 (mitochondrial ribosomal protein L12): combined oxidative phosphorylation deficiency 45 (OMIM:618951, 1/1)
- SCN3B (sodium voltage-gated channel beta subunit 3): Brugada syndrome (ORPHA:130, frequent)
- CAV3 (caveolin 3): long QT syndrome 9 (OMIM:611818, 1/6)
- KLHL40 (kelch like family member 40): Severe congenital nemaline myopathy (ORPHA:171430, occasional)
- PRDX1 (peroxiredoxin 1): methylmalonic aciduria and homocystinuria type cblC (OMIM:277400, 1/3)
- TRDN (triadin): catecholaminergic polymorphic ventricular tachycardia 5 (OMIM:615441, 1/3)
- KLHL41 (kelch like family member 41): Severe congenital nemaline myopathy (ORPHA:171430, occasional)
- SMAD2 (SMAD family member 2): Loeys-Dietz syndrome (ORPHA:60030, occasional)
- CACNB2 (calcium voltage-gated channel auxiliary subunit beta 2): Brugada syndrome (ORPHA:130, frequent)
- ACTA1 (actin alpha 1, skeletal muscle): Severe congenital nemaline myopathy (ORPHA:171430, occasional)
- CRELD1 (CRELD disulfide isomerase 1): Jeffries-Lakhani neurodevelopmental syndrome (OMIM:620771, 1/18)
- TANGO2 (transport and golgi organization 2 homolog): recurrent metabolic encephalomyopathic crises-rhabdomyolysis-cardiac arrhythmia-intellectual disability syndrome (OMIM:616878)
- CALM1 (calmodulin 1): long QT syndrome 14 (OMIM:616247, 4/4); catecholaminergic polymorphic ventricular tachycardia 4 (OMIM:614916, 1/13)
- SLMAP (sarcolemma associated protein): Brugada syndrome (ORPHA:130, frequent)
- ABCA3 (ATP binding cassette subfamily A member 3): Pediatric acute respiratory distress syndrome (ORPHA:685082, occasional)
- IFT56 (intraflagellar transport 56): biliary, renal, neurologic, and skeletal syndrome (OMIM:619534, 1/6)
- SCN10A (sodium voltage-gated channel alpha subunit 10): Brugada syndrome (ORPHA:130, frequent)
- NEB (nebulin): Severe congenital nemaline myopathy (ORPHA:171430, occasional)
- TSPYL1 (TSPY like 1): Sudden infant death-dysgenesis of the testes syndrome (ORPHA:168593, very frequent)
- KCNE5 (potassium voltage-gated channel subfamily E regulatory subunit 5): Brugada syndrome (ORPHA:130, frequent)
- SMAD3 (SMAD family member 3): Loeys-Dietz syndrome (ORPHA:60030, occasional)
- POPDC2 (popeye domain cAMP effector 2): Cardiac Conduction Disease with or without Dilated Cardiomyopathy 2 (OMIM:621367, 2/5)
- TNNI3K (TNNI3 interacting kinase): cardiac conduction disease with or without dilated cardiomyopathy 1 (OMIM:616117, very rare)
- IPO8 (importin 8): Loeys-Dietz syndrome (ORPHA:60030, occasional)
- SCN1B (sodium voltage-gated channel beta subunit 1): Brugada syndrome (ORPHA:130, frequent)
- SLC19A2 (solute carrier family 19 member 2): Thiamine-responsive megaloblastic anemia syndrome (ORPHA:49827, occasional)
- MMACHC (metabolism of cobalamin associated C): methylmalonic aciduria and homocystinuria type cblC (OMIM:277400, 1/3)
- PKP2 (plakophilin 2): Brugada syndrome (ORPHA:130, frequent); arrhythmogenic right ventricular dysplasia 9 (OMIM:609040, 3/32)
- TRPM4 (transient receptor potential cation channel subfamily M member 4): Brugada syndrome (ORPHA:130, frequent)
- RANGRF (RAN guanine nucleotide release factor): Brugada syndrome (ORPHA:130, frequent)
- SLC2A10 (solute carrier family 2 member 10): Arterial tortuosity syndrome (ORPHA:3342, occasional)
- MYBPC3 (myosin binding protein C3): hypertrophic cardiomyopathy 4 (OMIM:115197)
- TGFBR1 (transforming growth factor beta receptor 1): Loeys-Dietz syndrome (ORPHA:60030, occasional)
- CRLS1 (cardiolipin synthase 1): combined oxidative phosphorylation deficiency 57 (OMIM:620167, 1/4)
- SOX17 (SRY-box transcription factor 17): primary pulmonary hypertension 7 (OMIM:621248, 1/1)
- TOR1A (torsin family 1 member A): arthrogryposis multiplex congenita 5 (OMIM:618947, 1/1)
- TECRL (trans-2,3-enoyl-CoA reductase like): catecholaminergic polymorphic ventricular tachycardia 3 (OMIM:614021, 3/3)
- MYL3 (myosin light chain 3): hypertrophic cardiomyopathy 8 (OMIM:608751)
- HCN4 (hyperpolarization activated cyclic nucleotide gated potassium channel 4): sick sinus syndrome 2, autosomal dominant (OMIM:163800, 1/1); Brugada syndrome (ORPHA:130, frequent)
- RAB3GAP2 (RAB3 GTPase activating non-catalytic protein subunit 2): Martsolf syndrome 1 (OMIM:212720, 1/3)
- TGFB3 (transforming growth factor beta 3): Loeys-Dietz syndrome (ORPHA:60030, occasional)
- KCNE3 (potassium voltage-gated channel subfamily E regulatory subunit 3): Brugada syndrome (ORPHA:130, frequent); Brugada syndrome 6 (OMIM:613119)
- TGFB2 (transforming growth factor beta 2): Loeys-Dietz syndrome (ORPHA:60030, occasional)
- C1QBP (complement C1q binding protein): combined oxidative phosphorylation deficiency 33 (OMIM:617713, 1/4)
- GYS1 (glycogen synthase 1): glycogen storage disease due to muscle and heart glycogen synthase deficiency (OMIM:611556, 1/1)
- SEMA3A (semaphorin 3A): Brugada syndrome (ORPHA:130, frequent)
- KCND3 (potassium voltage-gated channel subfamily D member 3): Brugada syndrome (ORPHA:130, frequent)
- GBA1 (glucosylceramidase beta 1): Gaucher disease type 2 (ORPHA:77260, occasional)
- NDUFB11 (NADH:ubiquinone oxidoreductase subunit B11): linear skin defects with multiple congenital anomalies 3 (OMIM:300952, 1/2)
- NDUFA2 (NADH:ubiquinone oxidoreductase subunit A2): mitochondrial complex I deficiency, nuclear type 13 (OMIM:618235, 1/1)
- SLC4A3 (solute carrier family 4 member 3): short QT syndrome 7 (OMIM:620231)
- LMOD3 (leiomodin 3): Severe congenital nemaline myopathy (ORPHA:171430, occasional)
- HMGCL (3-hydroxy-3-methylglutaryl-CoA lyase): 3-hydroxy-3-methylglutaric aciduria (ORPHA:20, very rare); 3-hydroxy-3-methylglutaric aciduria (OMIM:246450, 1/34)
- SCN2B (sodium voltage-gated channel beta subunit 2): Brugada syndrome (ORPHA:130, frequent)
- ALG10B (ALG10 alpha-1,2-glucosyltransferase B): long QT syndrome 2 (OMIM:613688, 1/4)
- KCNE2 (potassium voltage-gated channel subfamily E regulatory subunit 2): long QT syndrome 6 (OMIM:613693, 2/3)
- SCNN1A (sodium channel epithelial 1 subunit alpha): Brugada syndrome (ORPHA:130, frequent)

Further genes annotated to more specific terms (85):
ABCA12, ABCC6, ABCG5, ABCG8, ACAD9, ACADVL, AKT1, ANK2, APOB, BAZ1B, BUD23, CASQ2, CLCF1, CLIP2, CPT1A, CRLF1, CSRP3, DES, DNAJC19, DNAJC30, DPP6, DSC2, DSG2, DSP, DTNA,
EIF4H, ELN, EMD, ENPP1, EYA4, FHL1, FHOD3, FKBP6, FLNC, GNAI2, GTF2I, GTF2IRD1, GTF2IRD2, HLA-B, HLA-DRB1, IKZF1, JUP, KCNE1, KCNJ2, KCNQ1, KLHL24, LDB3, LDLR, LDLRAP1, LEMD2,
LIMK1, LMNA, LRP6, METTL27, MYH7, MYL2, MYOZ2, NCF1, NKX2-5, NUP155, P4HA2, PCSK9, PGM1, PPA2, PRKAG2, PTPN22, RBM20, RFC2, RRAGD, RYR2, SCN4B, SGCD, STX1A, SYNE1, SYNE2,
TBL2, TMEM270, TMEM43, TNNC1, TNNI3, TNNT2, TPM1, TTN, VPS37D, WAS
